Organism: Drosophila melanogaster
Source: FlyBase signaling pathways

Members (22):
- lin-28 (lin-28)
- step (steppke)
- Pp1-87B (Protein phosphatase 1 at 87B)
- Mkrn1 (Makorin 1)
- mir-8 (mir-8 stem loop)
- CycG (Cyclin G)
- melt (melted)
- DENR (Density regulated protein)
- Usp47 (Ubiquitin specific protease 47)
- meep (meep)
- mir-137 (mir-137 stem loop)
- Lst8 (Lst8)
- lncRNA:Irar (Insulin receptor-associated lncRNA)
- Sin1 (SAPK-interacting protein 1)
- Elp6 (Elongator complex protein 6)
- Hsp83 (Heat shock protein 83)
- Cdc37 (Cell division cycle 37)
- Lpin (Lipin)
- mTor (mechanistic Target of rapamycin)
- rictor (rapamycin-insensitive companion of Tor)
- ImpL2 (Ecdysone-inducible gene L2)
- Mob4 (MOB kinase activator 4)

Pathway: Positive regulators of insulin-like receptor signaling pathway (INS-P)
Identifier: FBgg0000898
Parent terms: subgroup of Insulin-like receptor signaling pathway (INS)
